ATG9A
Homo sapiens, Enrichr library BioPlex 2017

Set type: proteins that physically interact with the named protein or belong to its complex
Resource: http://bioplex.hms.harvard.edu/

Genes (32):
CD44 FAF2 LGALS8 TMBIM6 LGALS3 GABRD SLC44A5 VCP UBXN7 HERPUD1 ZFAND2B SLC9D1 AMFR PSMD6 SLC13A2 TNFRSF10A ATP2B2 SLC4A8 RGS3 UFD1 SLC45A2 MARCHF9 LGALS9C LGALS9 HTR3A
GHDC PSMD11 PTGIR TPRA1 NPLOC4 CHRND SLC17A2
